Pancreas (part 3 of 5)
Homo sapiens, Enrichr library Jensen TISSUES

Set type: genes or proteins expressed in a tissue or cell type
Resource: http://tissues.jensenlab.org/

Genes, continued:
SCNM1 ANAPC13 PRRX1 IGSF21 NTMT1 SPANXC ZC3H7A RHCE STC2 OTUD6B PLGLB2 EMD POLE3 C1QB SLC18A3 RBM34 ZXDB SERBP1 PDCL2 OAF STK38 RIN2 FLRT2 SYTL3 ANKRD12
SLC27A6 METTL8 LSR GATA1 FLII ARHGDIG ZNF474 FYRD1 SMARCD1 CLSTN1 NONO SPNS2 CDC42EP1 FFAR3 C5orf22 APIP LMTK1 KIF13A APP COMMD6 PRDM9 N4BP1 TLR2 ORC6 FANCG
CDK5RAP2 HNMT RNF11 RAB22A PROSER1 SLC16A3 ZNF805 ZNF706 ZNF274 PASK RNF167 CSF3 NMS ATP5MC1 DHX16 PPP1R13B FBH1 PHTF1 AQP12A CHI3L1 PDHA2 PGAP6 HAT1 SAXO6 DHRS7
CTNND1 GPAA1 NEU1 RFC5 TRIM55 HEMK1 AKR1B1 TSPYL1 RALYL HEBP2 TUBB2B TBPL2 NDOR1 NTRK1 E9PAM4 CEP55 CFAP210 HAUS5 SIGLEC9 QSER1 DEMA1 TYRO3 LINC01549 PDLIM2 INO80D
DHRS9 KLHL1 RIN1 Q8NAS8 CLTA PTPRF POM121 PPT1 SLC2A7 SYT7 SIX5 NDUFB10 GLIPR2 NOMO1 MCRS1 H2BC15 HOXC13 IRF8 EFL1 TSC22D3 PHYKPL SSR2 MIEN1 B8ZZR3 SLC1A2
TAB3 FBXL22 CEP120 CTXN2 NBPF4 SENP8 COX10 TIGD2 CYP2B6 RTP4 LBR UBR4 IFT57 TIMM17B CFAP299 ZBTB34 RPL10A H4C3 ATP6V1A EOLA1 IMPDH1 CCDC167 SAMHD1 CEP57L1 SLC27A1
PRPF4 H4C6 DYNC1I1 ASAH1 TAGLN3 MYO1A FNDC1 NPY1R RTCA BTN3A1 SLITRK2 MYF5 MYO19 IFT38 TXLNA RSPH4A ACTA2 RIF1 CINP RBM15 PPA2 C1orf87 UBQLN2 MARCHF6 ECI2
NDUFS5 TTC31 RTL10 SHISA3 METTL2B CADM4 AGPAT4 INTS2 GEMIN8 KLF2 FNBP4 DEPTOR H1-6 OR4M2 DCAF4L2 EEIG2 ADARB2 PFAS FOXK2 MAMDC4 NAP1L6P PARP3 SEPTIN8 ZNF354C CAVIN2
SCP2D1 DCHS2 SEPTIN14 LOXL1 ARMCX6 ABCB5 TMX3 PTCH1 ZER1 PLXNA2 TXNDC17 PIP4K2C ZBED1 AKR7A2 ACTL7A FAM76A SLC29A4 CLEC4M ZNF812P DEF6 TXNL4A ODR4 DRC7 PPM1D BORCS5
PNPLA7 SLC5A6 SLC5A10 INAVA C21orf58 EGF GRIK3 RHBDL2 ALX1 MYH6 TFPI2 RANBP3L DERL1 GNS ACTR8 IL10RB PNMA8A KLF7 ZNG1B C9orf43 OR4K1 PARN TRAM2 STX7 CLDN9
UGP2 MCTP1 COX6C EMC8 STK17A BCL2L11 MACF1 ZNF512B PRKCSH USF3 TMX4 ZNF711 SLC8A1 SPDYE2 CHIC2 PDE1A SPATA21 ZNF609 CASKIN1 LRRC49 ATP6V0E1 CDS1 SYNJ1 JARID2 PRKAB1
TBKBP1 ODF2 MTHFR LYZ REEP2 BRINP1 SLAMF9 PPIH MTRES1 ARB2A RPL7L1 ME1 CNN3 AVPI1 CHST15 COL1A1 CASZ1 CUTC TBCE GNAS PPRC1 RP1-241P17 SLC22A2 STYXL1 PRDM8
RAPGEF5 ALDH5A1 EPHX4 PAF1 PAQR7 CLDN5 CNOT6 RPL13 LMOD3 KIF4A MATN2 UBE2V2 SMN2 NDUFAF5 B3GALT2 SRPX2 PIAS4 ACSS3 ARHGEF12 SIGLEC7 INSM1 EAF2 IDO1 TMEM164 CCDC175
PIP5K1C H2BC12 CNTFR UCHL3 DTWD1 HADHA TSNAXIP1 MET HPS3 NDUFV3 PALMD MTG2 GLP1R DENND3 FCMR ZFP90 ENOX1 SPATA4 C9orf72 SERF1B SMCHD1 HAPSTR1 PSKH2 RGN IDI1
UBE2B CSNK2B MRPS26 ZNF292 SPMIP5 MYH13 SAR1A KLHL21 EPCAM EXOC6 TM4SF5 ABCG1 RANBP2 COPB1 USP8 PFKFB1 RND3 SELL MAP3K13 BUD13 SLC6A7 RERE RASSF5 PDE1C KCNK9
COPS3 OLFML2A HBA1 TOP3B USP19 MAPK1 PLEKHM2 MAST2 HDAC4 C18orf54 OSTM1 BZW1 YAF2 NCLN UBE2L3 PLGRKT WDR43 KCNJ6 NPB STEAP1 ZCCHC9 HYAL1 ADK HACE1 GNAI3
SPACA3 ATF2 MAD2L1 DRC5 SBSPON DEFA1B MRPS31 DNAJC18 STAG1 KPNA1 LSAMP DYRK4 HBA2 DDN SLC7A5 CELF6 STRAP PRRG4 STMN4 HSD17B11 DCST1 SPRYD7 CSNK2A1 COL27A1 PEX13
ZNF778 ATXN1L ITM2B NOTCH1 TTC14 ITLN1 KAZALD1 NT5C1A CRKL LTO1 U2AF2 CABCOCO1 CDKN2AIP RAB26 WDR18 METTL5 HACD2 AFM MUC19 LMBRD1 NXPH3 MFAP1 CRAT HAPLN4 VAMP5
DUT SLC22A25 SIKE1 RARB HEATR3 GTF3C3 MRM3 TAF5 CHRNB1 MUC13 KIAA2013 CILP PIMREG TMEM14C NMUR1 COMMD3 SPCS3 CPA1 SPANXD TRMT10A ITPRID1 PMP2 A8MUH5 SH3GLB2 AOC2
ARAP3 SLC38A10 NCAPH2 YJU2B KRABD1 FOXS1 DAPK3 HAL SUPT7L FNDC11 CCDC116 GBGT1 ABCB9 ADCY6 DDR1 TECR IL17RC TIMCC HHEX CRIPAK KRIT1 TEAD4 DDX24 IL21R STRN4
TMT1A TINAG CFAP53 DLGAP2 FAM110B SYNE1 PSMB1 MST1 PRSS21 DUSP6 RGCC DDR2 CTF1 OSTC SERINC4 FUOM SP110 WIZ ZNF579 BCAP29 TMEM263 ACADS SLC27A4 ADGRA2 LRRC37A3
ASGR1 LOC400891 ART4 ACSM4 CHRNB3 CEACAM4 PTAR1 COCH TUBB3 FAR2 OR51B5 ADGRD2 TUBB1 GAB2 C12orf42 ZNF233 TRIM47 GNG5 PNISR GMPS MICAL1 NSG1 RGPD8 MGST2 ABL2
SHCBP1L ABI3 DAG1 REX1BD SLC2A13 TMBIM6 MYO5A PACS1 C9JKK2 IKBKB ZNF595 STEAP3 MROH1 CACUL1 TAFA4 PLCXD3 MYO1C THNSL2 ZNF25 GATA2 TXNDC8 ADPRM ADA2 ZFR SAMD3
ENSA ACSS1 GTF2IRD2 FBXL20 ATF5 TIPARP ALKAL1 APOBR PACSIN2 ZNF629 BZW2 GRAPL TSGA10 CFAP97D1 POLE4 DSPP CDKN2D TOR2A DUSP15 NDUFS2 DENND2B EDEM3 TTLL5 GALNT3 NUDT15
ACOT7 PLAT EEF1AKMT3 HTR1B EVC TELO2 CTXN1 OSBPL5 TREML2 FBXL3 APOL2 OR8K1 ABCF2 CNPY2 CD82 Q5VXX5 RASIP1 TRMT61B TSLIG3A SLC26A7 EBF1 PLA2G15 SLC39A4 NIBAN2 SMC3
TCP10L2 ICAM5 CNPY3 ENTR1 MPRIP SDHC DDX23 TCN2 USP28 PTCH2 UVSSA COL23A1 NF1 NCBP3 WDR90 MTHFD2L UIMC1 NSMAF MON2 BCL7C PSMB11 KLHL5 NOL9 PPIL3 DNAH7
AREL1 IFT22 UBIAD1 JADE1 CALCOCO1 SULT2B1 NUBPL KLHL6 FAM78A MT-ND4 TMEM135 DAGLA ASPN GTF2IRD1 ENTPD8 C18orf63 CSNK1E CDC14B ERICH2 SANBR ZBTB47 IVNS1ABP SENP5 MMP14 ZNF763
POPDC2 TPST1 KLC3 SLC7A14 FOXN2 MAP3K15 TMT1B TMEM219 LRP11 TPD52L1 CIDEB CBX5 CHCHD1 RPS12 FAM227A HCFC2 NR1D1 AP1S3 ZBTB5 CCDC160 PRX CHRDL1 ABHD14B DES ZFP91
YAE1 OLA1 ECHDC1 C8orf58 EPN1 WWC1 FCRLB ALDH3A2 LAT2 MBD6 CPT1A H2AC13 QRSL1 KCNMB2 CNGB3 CPQ AMELX RPSA2 TMEM131L CAPZA2 EIF2D SPDYA PLXNB3 CPNE2 SLFN13
NEURL1 WDR31 CASTOR2 GLB1L3 MPZL3 DBNDD1 OTC AHNAK2 GYS2 HAPLN1 C1orf220 OR51E1 CNOT2 TMEM127 CCPG1 KDM1A POLR2B FUT1 CATSPERZ GTF2E2 TMEM259 MSANTD4 VPS33B SCP2D1-AS1 KLHL33
SLC24A1 KANK4 CPXM2 FAM135A CNKSR2 CALM3 PPP1CC SH3KBP1 PPP1R12C GNG7 MTX2 B4GALNT2 SLC10A7 TARBP2 SMIM7 TTC12 CCDC82 NLRP2 TCL1B RAB11FIP4 COQ10B RIMS4 TANC1 STARD5 MT1F
SLC30A1 SNX7 MFSD2B TMEM42 MPZL1 CNTN1 FBP2 ITIH1 TSHZ1 RBCK1 NINL LDHD APEX2 PTGR2 PHAF1 TRAPPC1 TCN1 AIFM2 LOC100288332 SMC6 TMED9 MIR9-1HG LRGUK AP2B1 BAX
CCDC190 RFX2 TRMT1L TRIOBP TLCD2 LENG9 EFHD2 SPEN TMEM234 CLRN3 SHQ1 LRATD1 KLRG2 CLIC5 EIF4G1 CD63 CRB2 ZBTB1 PAEP NPRL2 KNL1 RAB33A COG7 NIPA1 ALDOC
RPGR GINM1 PPP3R1 DNAJC11 FOXO3 AFG3L2 IL1R1 TRIP11 ABCC3 SEC14L1 MAP4K1 MCRIP1 MPND FRG1BP SSU72 SMO ALDOA SULT1C2 EPHA4 PXMP2 MYB TEX22 PSMB8 FAM169BP PARL
SACK1H VIPR2 TASOR ARSI AGA HSF1 SNED1 HRG AZU1 ZNF385A ATF7IP PHF19 RLF SLC13A4 SMG5 KLK7 MDK TMEM160 ADGRL3 NUSAP1 KCNG2 FRK SLC15A4 ZYG11A NXF5
PCGF2 FAM151B SKA2 ELAPOR2 FOXK1 ACP5 CDK5R2 H4C14 RIPOR1 CHMP4B HBG2 MARF1 ITGB1BP1 DPYSL4 RPS6KA1 INTS1 CACNB4 AKAP7 LMOD1 ANHX EDNRB NDUFA9 PPP1R14D LHX1 MGAT4C
RPL22L1 PJA1 SLC22A17 TRIM6 MRPL51 SLC24A3 CCDC88C RAB32 AMELY CHTF18 H7C2C1 TRAPPC2L LILRB2 TFB1M TRIB3 ZSCAN32 CLEC3A PLPP6 GTSF1 TOR1A TSPAN6 FGB CIB3 EMP3 ANXA8L1
CFAP410 ZMIZ1 TRIM25 COX7A2 LTBP3 SCAND1 LSM1 NIPSNAP1 FLT4 MAP2K1 TMEM186 ACVR1 SAPCD2 ERMARD SYNE2 FAAP100 TUBB2A VPS25 CACNB3 MIMS2 CCDC180 EIF1B NPPC PDCD11 MRPS18B
SUGCT RABL6 LAMTOR5 LRRC63 PIGB TFCP2L1 SNCA TMPPE EDIL3 SSX2IP DNAJB11 ZNF626 GPR176 CLUL1 GPLD1 MTERF2 APOL3 GLCE MCM2 PNLIP ZNF280C CIAO2B ATXN7L2 APAF1 FAF1
YME1L1 ZNF780A MT-ND4L MTA1 EPHX2 NFE2 SGCD ZNF319 OLFM2 MTERF1 MEIS3 H4C12 DOCK9 DNAAF2 C17orf78 CLCNKA ART1 CDK20 LRRC39 GOLGA8O TRAPPC14 USP35 LIF TTLL9 SLC38A11
RAB11FIP3 GTF2H1 GPR156 P4HTM UBR5 DCTN6 ZNF480 UBE2E1 TP53TG5 RIC8B PNPO PLA2G4F CTSV TTC9 TMEM132C LZTFL1 SLC37A3 TEX26 OGFOD2 GSTA3 PREPL SLC38A9 P2RX3 CANX MT3
DDA1 ARID2 GPR82 PTER UQCRC1 ACP1 ARIH2 MIB2 KCMF1 MAP3K9 SIN3B PSENEN NLRC5 TECPR1 TMEM35B MTMR12 CNTNAP3B GNG5B SPTBN5 ZNF213 CSDE1 ZIM3 NHSL1 TBX18 GDPD1
LECT2 SEMA5A PPP1CB SERPINA6 C19orf44 MSH4 CCDC13 SF3B5 SPARC TMEM145 SLC7A6 CCDC68 AGXT2 ZNF638 SLC26A9 TTC36 FGF2 STX6 ZNF569 ALKBH2 CXCR1 BEND5 PRKG1 TMEM184A BRF2
CITED2 NSL1 C8orf82 CASP8 SFMBT1 DCAF6 MAGEB1 DNASE1L2 CENPBD1P ZNF677 TMPRSS6 TBCK C19orf25 CADM1 ZDHHC24 GFPT1 KPNA2 LETM2 RBBP5 IGFBPL1 GNAO1 DDX27 RMND1 GSPT2 MYLIP
FBXL19 JAM3 COPS6 PEPD TMEM236 LYNX1 SNX31 KERA SGPL1 OAS1 TPRX1 MRPS12 MORN5 A6NFM0 ARHGAP9 AL137798 MAP1LC3A GSX1 CHST5 SUSD5 CC2D1A SFRP2 VTCN1 LONRF1 PHF5A
ZNF567 LHX2 ART5 NQO2 ARHGAP39 PCYOX1 SLC4A1AP CLDN15 AAMDC VPS37A ABTB1 ARG2 NLRP7 GALR2 SERPIND1 EIF2S2 RAB3D PIAS2 TSKU PPFIA4 KCNC3 AKAP10 GPR27 CPSF4L NUP62
PGBD3 HK3 KRTAP9-3 RARRES1 TCERG1 ARHGAP30 ADM2 PAG1 SFT2D2 ZNF444 IL4R FLVCR1 AGO3 RAD18 PRSS8 MICAL2 AP4B1 LDB3 PPP2R5E PDE4DIP PLEKHA4 PRPF31 F2R HPDL SCO1
NALF2 ERMP1 ZNF436 VMA21 HPCAL1 ZDHHC9 MVD GAPT HEPACAM2 CZIB CBX1 ATP12A CDCA7 TBC1D22B STATH KDM4B FBXO5 MARCHF4 PMPCB CASP7 SPATA31H1 GOLGA8N PRADC1 MNT RGS2
BDH1 MLH3 PRSS3 BHMT2 GAS2L3 TPCN2 HMGN1 JMJD6 BICRAL FKBP15 RAP1GDS1 POMT1 TMEM97 NIPA2 PEX11A IGFN1 SCRN1 SMARCAD1 PGM2 GAS2 SLK TRAF3 GDF11 PTPRC RIPK2
ANGPTL3 CALB2 CHRNA7 ATG9A CIMAP3 PDGFRB LRRFIP1 ERAL1 UROD SKIC3 ACP2 PMEPA1 PLAGL1 FGFR1OP2 MCPH1 SPRY4 GBP4 KLRG1 DMRT3 PLXNA3 GMNN THRB CD300LD ABCD4 MRPS16
MRPL41 FTMT RCCD1 CTNNA3 TMED3 CMPK1 POLR2K ANAPC15 UROC1 NPC1 CLU HSD17B8 RGPD2 PARD6B ZNF197 ACMSD ICMT MAP2K3 CES2 GPT COX6A1 FAM24A CD1B UQCRQ PTPRN2
CENPO APEX1 MGAT2 PLEKHD1 AK1 NFATC1 LRRC20 APEH TUSC3 PREB SH3PXD2B PCDHB11 NINJ2 CYBC1 SCCPDH METTL25 GJA5 ZNF646 REEP6 RUSC1 TMCO4 GPS2 METAP1 CYP19A1 ZFHX3
SPINK9 RNF20 DMBT1 ELL JAK2 CERT1 CASR ABCB4 IZUMO2 MRPL52 HCK SIGLEC8 SLC35B4 NCAM2 DLD TMSB4Y PSMD2 POLR1A NKAPD1 CLEC10A SEM1 DOCK1 PCDH1 FAP FKBP2
TAC1 LINC02872 YJU2 ANKRD36C RAB17 ELP3 VPS26B CD48 PITRM1 TPPP2 RAB15 NPHP1 IKZF3 SOX6 TM9SF4 SAMD11 SULT1A4 A2A3Q1 ITPRIP POPDC1 MYLK TRIB1 KIF2C ZYX PRAME
ATP13A3 PARD3B GHRL MAGEH1 ERCC6L TNS3 CLCN7 ZNF229 EEF1A2 AURKA SVOPL APRT CXCL14 ING1 SDC3 MRPL50 GRXCR1 ZNF563 TLE6 INS-IGF2 NLRC4 MECOM APLP1 GTF2H4 ITGAL
ADAMTS17 CCDC85B RPS6KL1 SERPINB5 HDIP1 GSS PARP9 UXT MGME1 GCC2 DICER1 GOLGA5 KPNA6 TRIM48 EMILIN2 TUT4 TAS2R42 VCPKMT H2BC7 SLIT1 CDNF CHEK2 ROBO2 CEP19 EFCAB14
GCNT1 PLTP PKD1 SLC16A7 ASNS VPS13A TMEM216 CCDC14 OSBPL2 SNRPN VPS9D1 OGA ATRIP SLC52A1 RAB43 DHPS ARHGAP19 PCDHB16 CD47 SMIM19 GAPDHS CCDC144A OSTF1 ZNG1F SLC18A2
SLC18B1 HTR2B TRIM65 DHX15 F2RL3 NOP53 SPEF2 ASPSCR1 USP39 ALDH16A1 IL20 ELP5 SLC1A5 MALRD1 ZNHIT3 CLEC16A APH1B NMI INSL3 LHX5 ZNF529 NAA35 AURKC IZUMO4 ALOX15
TOM1L2 IAPP CTBP2 GCNT4 PRKAR1A HOGA1 UNC13A DLEC1 TMEM100 CHGB CEP78 ANAPC1 VSIG8 CYFIP2 RUFY1 MYO7A MYT1 HERC5 C5orf34 SRGN SRY CD276 ERCC1 UBE2W REG4
DMRTA1 UGDH GTPBP2 INHBA ZBTB41 PRR33 NDUFAF8 FUCA1 HLX POTEM EIF2B3 BICD1 PNP SEBOX PLCE1 FNDC9 FOXD4L3 AOAH ZSCAN12 NDRG3 ATP6V1G2 ARL14 GATC DLC1 KIF20A
EIF4EBP1 GRWD1 NOP58 WNT10A ING4 TOLLIP PTGES2 H3C13 MIER1 LRRC40 P3H4 PRNT ABCC1 TYMS THAP7 CPSF3 PET100 GHDC IL32 QPCT LNPK A4GALT ISY1 TRA2B NCK2
FLT1 DDT ACOX1 ARHGEF37 SPAST TOP1 PMFBP1 JPH1 ANKRD55 EFCAB5 AP3B2 DDTL SCAF11 SLC4A3 ABRAXAS1 ARL4A EMC7 LGMN ZNF263 CRYBA2 ARHGDIB RECQL5 PAM TRIM67 GIPC3
ZNF493 UBE2D2 SLC30A3 CPEB3 TMEM38A EIF3CL DDHD1 CEP15 VRK3 RAB3B MINAR1 NDUFB8 KYAT1 IL12A NUDT16 PCID2 EXT2 GOLGA4 CD14 LL0XNC01-19D8 ZFR2 ISG15 PROCA1 NIBAN1 SCIMP
ZFTRAF1 NPHP3 C15orf61 ZNF165 LZTS3 CLIC2 SERPINA4 PRMT9 FAR1 TMIE DYNLL2 SOCS4 HTR1E RBM6 TNXB RPRD1B LRRC8A PODXL2 NR4A3 TMCC3 ANKRD20A4P E7EP86 RSPH6A SSX2 FAM120A2P
OGT TIGD6 NODAL EIF2AK4 PCNT ITGB5 MYRF TMC8 CTTNBP2 NOPCHAP1 CNTNAP3 INPP5E DEFB114 CEMIP2 GARIN5B CLIC1 CFHR3 FRMD5 TSEN15 ADRB2 ORC1 CEACAM1 MLLT10 TMEM237 VBP1
DUSP14 IGSF11 ATE1 ARHGEF9 SNN CCDC142 SEC24C ABI2 CCL2 MCTP2 TPSAB1 DR1 DDX51 SDHA FGF10 ROPN1B DMBX1 USP17L15 NADSYN1 TIMM9 INTS12 MTO1 PPIP5K2 TBC1D22A CYP17A1
TNFSF9 ELMOD1 HBE1 KIF3B RLN3 CCDC61 SASH1 PCBD1 TATDN2 TAMM41 FZD8 LRP4 HLA-F GABRA6 LINC02875 GTF2H5 ATG3 MARS1 PCDH9 RAB4A SORBS3 UQCC5 SLC37A1 KIF5B TXN2
NKAP HGF WNT2B SF3B1 ALOX12 DIAPH1 CHTF8 LTBP1 DRC4 ACHE NUDC EVPL SPRR3 RGS6 PICK1 ALDH7A1 ZNF133 FLOT1 ELOA WSB2 LIAT1 TBC1D23 CD6 PYGM SLFN12
TDG DCUN1D3 SIAE ACP3 LARP1 DMAC2L TESPA1 GGH NPNT ZNF488 FTSJ1 UTP15 PSMA1 ZNF793 RIMS2 RGS10 CREB3L2 E7EMT2 H3BQZ7 WDR91 WFDC8 SPATC1L EIF4G3 LILRB1 DHX36
POLR3B GALNT5 PCGF5 TGFB1 MVB12A EXOC7 UBA5 OTUD5 ADAT1 ZNF689 NMRAL1 CYLC1 GUCA1B RRP7A TTC9C TUSC1 YK019 PCSK4 NCOA1 GSR HNF4A RHD TUBA3C ZNF513 PTPRZ1
IRX2 HDGFL2 TEKT2 ZNF664 GPR31 METTL14 GRB2 DNASE1L3 FBXO16 TERF1 L3MBTL2 KRT27 GAREM2 CDV3 FKBP3 CENPM ARL8B SCAMP2 IPPK ROCK2 RORC CASP5 RGPD4 AHSA1 C19orf48P
COL21A1 MAPK7 ZBTB26 PROM2 ZNF622 TNFRSF13B LUZP2 CYSRT1 IGFBP2 NPM1 BBS2 SEMA3E SOX2 COL8A2 PRRC1 PDIK1L CDK16 CBS MED15 FBXO6 SLC39A6 XPR1 FHAD1 AOC3 USP18
MCEMP1 RPUSD4 GIGYF1 ING2 C6orf89 ZNF276 IFT122 MAG KIAA1549 CDKL3 HLA-DRB5 GLB1L2 FUBP3 NDST3 ALKBH3 TIMM44 DNALI1 PLIN5 EFNA5 PLBD2 FGF21 KLHL10 DRC8 NDRG1 ADAM2
COX8A MAP2 SLC9A2 CIMIP1 GPN1 ARL2BP DDX49 TRAPPC5 SLC28A1 FRG2 DUSP13B SZRD1 CRABP1 MSMO1 GPRASP2 NFIX ZNF341 RETSAT H1-4 MSTN CMTR2 AMDHD2 MAML2 HAUS1 RRAD
CBX3 TMEM167A GGTLC3 HIBADH SAXO2 CSNK1G3 ADGRG4 GALNT17 PANX1 SEL1L3 CKMT1A RBM14 HNRNPF SMCO4 LSM5 IQSEC2 SARNP RPL36AL DPM3 IL16 TRMT13 DACH1 C17orf58 COQ9 FTO
ITM2A C1QTNF9B PRSS48 NAA60 EPYC RANBP10 WDR20 DCAF12 SH3GLB1 ANKRD18A BCAM RSAD1 GRM4 ELMOD2 WDR24 ZNF777 SLTM UBE3B SVEP1 ETF1 DGKQ SH3BP1 UST CLEC14A PRUNE2
CLEC7A SVOP TRANK1 ERBB4 SCGB2A2 ANGPT2 TPM3 ZNF34 EDN3 GAA C16orf46 CLEC4G DMPK STK11IP VPS72 USP17L18 WNT6 STXBP1 GTF2H3 ZNF615 RPS6KC1 CRACDL SDC2 CCNY HDAC2
ABCD2 DAB2 ATMIN TMEM139 CYBB HBD ATP5F1A GCHFR ZNF395 LRRC2 CDC50B SCN1A CFAP221 C3orf70 POC5 NDUFAF1 S100P AP3M1 ZNG1A C1ORF134 FER CERS5 ZMAT5 CEACAM5 EIF4E2
ZFYVE9 POLA2 HSPA4 PSMA5 TPM2 SDR42E2 NCOA2 PTPA KLHL18 ZNF844 FABP1 TLR5 MFAP5 LINC01548 PLEKHG1 C2CD4A NYAP1 SERPINB9 TEK GNL1 BLTP3A RARS1 NFXL1 GPR161 ELOVL3
TMEM98 PCDHGC4 SYT10 TCF23 ACTL6B TECRL SYNGR4 GNA15 TPRG1L H3C4 EIF4G2 PPP3CC ADGRB1 HOXC8 ZMAT1 DEK KLHL28 RTN3 SLC36A4 DDX55 NRXN1 ERAP2 NRN1L MSLN PLA2G3
RIPOR3 P4HA2 AP3S1 MSH6 ZNF621 PPP2R3B FRS2 CYP2A7 USP17L10 IL13RA1 HERC2 PDS5B MAPKAPK5 FOXD4L4 SHISAL2B PPP6C METTL24 CA9 TYMSOS PDGFB CCDC70 FANCD2 MUC2 FOXP4 USP29
SRR ATG101 BTF3L4 DBF4 C1orf52 HTN3 ZNF468 C1QTNF4 TRIM74 RAD52 P2RX6 ZKSCAN5 TRIM41 PLCXD1 TNPO3 PRDM14 CDCP1 PROZ TOGARAM1 AGMAT U2AF1L4 HDGFL1 DCTN4 MGST1 EGFL7
FAT1 COP1 DISC1 GAB3 STXBP4 GLRX3 MYH3 GDNF FBF1 NOP14 ZWILCH DIDO1 CACNG1 TRDMT1 ACAA1 MED13L FGF1 AKR1C1 LGALS1 ERBIN DNAL1 ZNF66 C1R CYGB ZMYM4
RASSF6 CCL20 CALCOCO2 FAM177A1 MSL1 RRAGA LRRC75A WFDC1 PCP4 PHKA2 SLC39A14 ANGEL2 RBM46 NBAS ATAD2 SRM TAP2 GNRH1 SNAP91 MARCKS UBE2E2 PTGES3L-AARSD1 MSX2 PRDM15 MYEOV
GORASP1 TCP1 UBTF H3C15 ZNF227 CRYGN RPL10L DNTTIP2 CDH11 DOCK8-AS1 STAT5A ADCY3 NXNL2 MATCAP1 ESR2 TTF2 IL36R CFAP46 ABI3BP CSK ADGRG1 MRPS18C STRN3 GABRQ ICA1
ZNF256 MAP3K6 PSMD13 SPIRE2 PEBP1 UTS2 HMGCS2 UBXN7 CPOX NT5DC1 TDRKH WT1 SF3A2 DIP2B SLC66A2 TMEM59 SCO2 MED10 EEF1A1 UPF2 SIN3A RUVBL2 SIRT7 BANF2 SESN2
ANKRD31 NDFIP1 C4BPA BMP4 YPEL3 CPT1C CGB7 ZFPM1 TMPRSS4 RB1CC1 ZUP1 C9IZ59 GORASP2 TRNT1 DSCC1 CST8 ADAMTS19 DUOXA1 SLC35E3 ARFIP2 OR2V2 ERF LAMB3 FKBP7 PDZK1IP1
STX4 KIF3C SMIM24 Q9P1D0 COPB2 SERINC5 ZNF592 SUMO1 HIPK1 ZNF232 PDE6D ZNF655 NKIRAS2 COA6 COL11A1 GCH1 SLC7A2 IL13 PSD PIGH RIMKLA CEP128 ANKRD45 C3orf38 EPM2AIP1
DNAJB8 DNAJC27 FKBP11 ITGA11 JUN HSPA6 C2orf69 SCAP KRT81 CCDC198 MRS2 ZYG11B SPIN3 NUFIP2 TNFRSF19 H3-5 CYB5R3 RABGGTA SLC35D1 UFSP2 CPSF6 TCEA2 GADL1 TEX35 MTARC1
NKX1-1 PARD6A ERG PMEL SWT1 ZNF91 KRTAP9-6 ZFYVE21 PPP1R18 LRPPRC MKS1 ARHGAP32 CNPY4 ZCWPW2 IDH3B LAMC3 IFI27L2 SPIDR INHBB SI PPP1R11 HMG20B GLT6D1 GPRIN3 TTBK1
UPF3A MMGT1 ZSCAN9 BIK AP5M1 VPS54 C17orf100 CMTM6 VAV3 PIK3CB ADAMTS5 MDFIC CEACAM16 ZNF606 AXDND1 ADAMTS15 SLC35A4 CDK10 ALG14 ETS1 GPR34 FAT4 SULT1C3 XKR8 TTC23L
UBXN10 PLPP1 LRFN4 MRGPRE STPG2 FAM171A2 MTMR4 SAR1B CRYAB COQ5 HSPBAP1 IMP4 C2orf76 EIF3K IL24 MUC4 GAP43 ZNFX1 HID1 PPP2R2C PTX3 FBXO21 NT5C1B CEP164 PODNL1
UGGT2 IFITM5 NT5DC2 G6PC1 STK32B POLR2J OTOGL TJP3 WDR35 BRICD5 AMOT FHDC1 SIAH1 CCDC90B ARL4C DNAJB5 A8MZ04 ASCC1 RASEF PALS2 DENND6B DBN1 REP15 ABCA13 TMCO1
PEX1 HIP1 FAAP20 TSPYL2 GOLGA6L1 TCTA IL10 CEP192 SRSF2 ZHX3 FAM120B CDC25B HOXA6 SH2B3 TMEM71 BLOC1S6 SLC71A2 SLC52A2 SLC36A1 DMKN SCMH1 MIF MAD2L1BP IQGAP3 MGP
CAV2 AP1G2 FBXL14 LTV1 CDK17 CAMLG SCYL1 OR10Z1 EDN1 TSR3 B3GALT5-AS1 ANGPT4 TET3 CENPB DUXB MYH14 PRCP CBX4 DSC3 CAPN9 CFAP161 MLF2 RNF149 TLR7 EEF1E1
MEST ACAD9 PNMA2 GRAMD1A NMRK1 LMO3 MTPAP TUFM SLC9A1 FUCA2 CALY CLCA2 PIP4K2B NXNL1 ZAP70 DNMT1 MIS12 CRNN CDC20 TMTC3 YG018 GLS RC3H1 THAP9 PTCD3
HLA-DRA RSKR AKAP11 ZNF594 XKR6 HBG1 ROBO1 PUM3 TTC33 TCF12 SPIN4 KRT23 PHF13 PPM1E CDCA5 RRP1B RSPH10B2 STUB1 LDLRAD1 PPCDC IFNLR1 ASNSD1 EPX VPS52 XKRX
TRMT1 HLTF AKT1 BBX WIPF1 SAAL1 GHITM KIR3DX1 PRC1 EXOG FLNC DNAH14 CELSR3 COMT PPP3R2 PIGM BTG2 TRPM8 IQCC CERS3 COMP CCND1 NFIB PTCHD3 RPS6KB1
PPM1A RBM39 SEPTIN10 ZNF672 MESD SSX1 BIVM C8orf48 SLC2A6 STK26 GSK3A CCDC27 TMED10 DNPEP MUC15 HNRNPA3 KDM7A ACOT8 NARS1 ERVFRD-1 LGALS9B SLC5A1 MLX MFNG ZNF577
GPR137 LTK FEV RNASEL GPC5 SLC6A20 PHF2 PFN1 AADACL4 AJAP1 CALML4 ITGB7 MCM9 FXYD5 DECR2 LRRC4 TRAF4 SLC30A7 LETM1 STYX FAM186A STMN1 LRRN1 ELP2 ERCC3
OR2D3 BAG1 FKBP4 KCNK1 TBC1D10B UPK3BL2 C9orf163 SERPINB4 TNS1 METTL1 ENHO C5orf46 TBX2 LAMB4 GET1 PABIR1 SLC2A5 REV3L PRSS36 UBQLN1 GDPD5 MRPL22 FNDC8 RBP2 ZSCAN5B
SERPINB3 PYROXD2 ZNF343 CDC14A TAS1R1 PCK2 PRKACG CTSF CNDP2 ZNF346 CLDN12 COMMD1 TARS1 CEMIP SUPT5H KRTAP9-2 PRKACB OR5A2 MTRF1L RPAIN NLRP1 KY POLR2J3 ATP5F1EP2 TARS3
UQCC3 BTBD16 CKS1B TNFSF15 NELFCD ELOVL5 DRG2 TF C16orf96 MAGEF1 ST3GAL6 PLK4 MXRA5 IFIH1 MORN3 HDAC6 POTEE CDT1 AREG HCRT DPY19L1 LRP6 ENO1 CYP2A13 RNF114
LPCAT2 NTMT2 LNP1 LINC01565 ZNF33A HEMK2 NRK DDX18 ZNF419 H2AC7 BTAF1 CLEC18C ZCRB1 CC2D1B THY1 YWHAQ RBM23 XPOT ERCC5 ZNF547 ERGIC1 USP54 TFPI SLC10A4 NDST4
SLC22A7 GPR179 C2CD4B GRAMD2B LRRC26 HDGFL3 FAM161B NOX4 DDX19B ARHGEF10 KCNC4 PTK7 MYOM1 PPP1R3B SPG7 M1AP PTPRE GPR19 LONP1 ATOSA KIF5C CCDC185 BCL2L1 CD3E MRTO4
TERF2IP TM9SF1 MRPL9 FAHD1 NXPE2 SPTBN2 PDE5A ADPRHL1 RANBP17 AACS NFIA IL6 PLAA CLUH CORO2B ECE1 ALG6 SKA1 CEP152 SOX15 TNNI2 ASH1L WFIKKN1 MAGI3 FBXO9
TNFRSF9 PRKAR2B TCL1A PTPRH DCDC2C CSNK1A1 NAA20 PLCG1 INSIG2 UTP14C KCNC1 THADA IFT70A SVBP PRXL2B MRPL13 MCM5 DHX40 IGFBP5 CTDP1 ETV3 CHFR HNF4G TRIM23 POLR1F
ENDOD1 CALML3 RUNDC3A SMYD5 SMC2 GPATCH2L TSNARE1 RUNX3 OCA2 APOO CYP4V2 GPR88 DUS3L FAM20C CDC6 CCDC140 ZBBX MICAL3 SMAD9 AQP7 COMMD8 DIAPH3 DNAH11 CRY2 DCLK2
SLC27A2 SRPK3 RAN CNP FOLR1 AIF1L BORCS8-MEF2B ACTR6 RPL24 IER3IP1 SPTA1 MT1G RBMY1B OSR2 DDOST PAK4 ATP5MC2 AGAP3 TBX4 LOC101060440 CPB1 CYSLTR2 DAD1 POMC IGSF6
PKN2 CLOCK EPB42 RSRP1 CACNG5 ABHD2 MBNL2 LDB1 RFK RPL29 SLC28A3 RSPO3 TBC1D3H MEAK7 AFTPH KIT RNF44 BEX4 TENM1 TSLIG3B GDAP1 EVI2A NRCAM ZDHHC11B PRR30
GCNT7 DCHS1 MDH1B SHROOM2 NETO1 EIF3G GRB10 RALBP1 DPP7 GMDS NECTIN1 SDR42E1 MORC4 FILIP1L LRRC1 LOC728741 POLDIP3 MRPL15 GRHL2 PLXDC1 AHCYL1 USP21 SLC25A19 EIF1AX DCAF7
TMEM198 CADM3 UTP20 KRT6A MAGI1 PBDC1 PEX11G TDRD12 DEFB118 TACO1 PIK3CD-AS1 ZFP36L1 GTF2H2C ALDH1B1 ZNF596 SEC61A2 CUL3 ELAVL2 CA3 H2AC14 VPS16 HYKK HYAL4 TK2 ZBTB35
GAS7 TWNK JAKMIP2 PCDH18 PTGDR2 NOBOX DYNLRB2 OPA3 RILPL2 FASLG RAD50 H2BC6 SLC35A1 TOB1 ARHGAP24 IFIT5 TMCO6 PARD6G PELO SPC25 KRT37 WDR49 BEND7 CXorf58 OCSTAMP
SLC47A2 APOL6 TMED1 TMOD1 CKAP2 CEP44 HTR2C ZNF2 MAP7D3 LIN7B MPZ RABIF BMP6 PPP2R5A SETD2 MOSPD1 CD58 SRA1 LCN8 IL18R1 OR2B11 TEDC2 MRE11 PLD5 TRPC7
ROGDI TNIP2 THNSL1 IL40 ASXL3 NTRK2 MATCAP2 FAM168B OARD1 LRIG3 PLCD1 SEZ6 SIAH2 LRRC71 COG6 AKAP3 ZBTB38 PRH2 RBM3 ARX PF4V1 FCRLA PGK2 TRIP4 CABLES1
ETV5 THAP6 GCDH POLQ CPAMD8 EPHA1 QDPR AMER3 SLC43A3 KIRREL3 CCN4 SETX BNC2 DSCR4 TMEM123 CCKAR FAT3 ORAI3 SRSF9 CYP1A1 SAPCD1 MIA3 PTPN21 LYPD5 UQCC2
CX3CR1 VMP1 RHOXF2 CKAP4 SASS6 CX3CL1 PDZD2 PABPC1L CCDC163 B4DUG6 FARP1 ARMC9 PLPPR2 TEKT1 GSTO2 KANK3 LYSMD2 FAM114A2 GALNT12 DNHD1 COPS4 ANKMY1 KCNN3 B3GALT6 FADS2
CHTOP GUF1 SIX6 SLPI RNF13 PTH2R PLPP2 TRAPPC9 LZTS2 GPBP1 WDFY2 GPSM2 KRT38 GSTM2 AL592170 NCKIPSD LDHAL6A EIF5A2 FIRRM HMGA2 PSMC1 CCDC171 CHAMP1 KDM5A TNFSF13B
TPD52L2 F8VRJ9 KRTCAP3 STX16 L3MBTL3 GATAD1 PTGR1 PGD GPR39 USP6NL NBN RBM26 DHH BMERB1 ABCG5 GART PKD1L1 LRRC56 CCDC28A EPHB1 OGG1 BCKDK GRIK1 BAZ1A RAC1
NUP205 H7BYB4 CACNB1 RPS3A DCTN1 AADAT CLEC4F MXRA7 ZMYND12 NEFM BNIP5 PRKCI HMMR KTI12 KIF21A MRPS17 ATXN3L RNF139 SAMD9L LDHA ECT2 TMEM209 PLGLB1 LIG1 PRSS38
CHPT1 ZNF322 SIGLEC1 GRAMD4 MOB2 GRK6 ALKBH1 LINC01555 VSIR FXYD4 RPL13A MTHFD2 UNC5CL COPS9 PAGE5 NECTIN3 KLHL36 TOX3 FMNL2 NANS HILPDA CRELD1 RNF208 IL18 ARPP21
GSDMB MAD2L2 ORM2 MRC1 DUOX2 LRRC4B LCOR NMU UBB METTL16 PPIL1 HMCES SS18L1 SKIC2 CHN2 HSD3B2 MVP DDX5 FADS3 HSH2D SNTN ITPRIPL2 VPS45 NDUFA3 HYLS1
BPI GOLGA7B KRT79 DMD FJX1 ARMH1 APOD TFG CACNA1E CPD CDK18 OXA1L MPEG1 SIPA1 SSPN PDHX C5orf52 CAMK2A PRKD3 NDUFB3 STK40 TUBB6 YTHDC1 PPP1R14B SPAG6
S100A2 SMOC1 ZNF823 MTA2 STON1 RNF40 MIOS CDH20 CCDC137 KCTD10 PALM2AKAP2 PODN CPS1 TMCC2 ZNF680 SUMF2 KATNAL1 PI4KA SPOPL PPIC PUM1 NUP85 CASP3 HAX1 SPMIP7
CNOT1 MEGF8 HSD17B13 RP2 SIK3 KLF14 SCAND3 ADHFE1 ZNF789 EXOC3-AS1 CHML URGCP NPAP1 SBF2 RNF113A KCNS1 LCTL MOB3A FAM170B USP37 APOL4 TIGD1 PABPC1L2B RNF111 IGSF8
FKBP14 KRT73 RAB23 PCTP USP47 TESK1 CANT1 SUPT4H1 POLD3 PSCA ZAR1L CLPX RNF19A ADAMTSL3 CAPN2 SUCLG2 MICB WNT11 ARL4D TPRA1 KPNB1 ACTN4 RPL9 ATL2 RPL26
CISD3 OCIAD1 ATRNL1 GSTT2 PET117 POMP ZNF687 FBXW10B NUDT11 ARHGEF3 RORA EPN3 H3C6 NUCKS1 PLEKHS1 TUSC2 DHX29 AKR1E2 STX10 HMBOX1 EPS8 RAD9A DDX60 E2F3 SFPQ
FGD5 POLG UTP3 ICAM1 TRH ZIC2 NRG4 PLAC8 ZSWIM1 IRF7 COPZ2 CTNNA2 ARTN PRPF40B PGLYRP3 CBY1 YRDC MUTYH NECTIN2 KAT7 TMEM87B H4C4 TCF25 TAF4B HMGB2
TRIM73 BEX3 TTC9B JOSD2 MOV10L1 AGGF1 FBXO25 LHFPL6 FOSL2 ADRA2C VCPIP1 ILRUN TMEM37 PCED1B ADCY2 PLEKHB2 EVC2 MMP10 FRAS1 MRPS7 ATP8A2 IFT27 PLCL2 SNTB1 OPHN1
